Transcription factor: Brip1 (BRCA1 interacting protein C-terminal helicase 1)
Species: Mus musculus
Database: TFLink, small- and large-scale evidence

Targets (4):
Hbb-b2, Mmp1a, Trp53, Hmox1
